abnormal palate bone morphology
Mus musculus, Mouse Genome Informatics, Mammalian Phenotype annotations of single-gene genotypes

any structural anomaly of the maxillary or palatine shelves that comprise the bones of the hard palate

Identifier: MP:0009891
Synonyms: abnormal palatal bone morphology
Parent terms: is a abnormal craniofacial bone morphology; is a abnormal hard palate morphology
Child terms with annotated genes: abnormal palatine bone horizontal plate morphology (31); abnormal maxillary shelf morphology (29); palate bone hypoplasia (8); absent palate bones (1)

Genes whose perturbation gives this phenotype (6):
- Eya4 (EYA transcriptional coactivator and phosphatase 4): Eya4<tm1Jse>/Eya4<tm1Jse> PMID:18219393
- Fgf9 (fibroblast growth factor 9): Fgf9<tm1.2Zqch>/Fgf9<tm1.2Zqch> PMID:33959039
- Foxn3 (forkhead box N3): Foxn3<Gt(XE749)Byg>/Foxn3<Gt(XE749)Byg> PMID:20691664
- Pdgfc (platelet-derived growth factor, C polypeptide): Pdgfc<tm1Nagy>/Pdgfc<tm1Nagy> PMID:15361870
- Pds5b (PDS5 cohesin associated factor B): Pds5b<tm1Jmi>/Pds5b<tm1Jmi> PMID:17652350
- sho (shorthead): sho/sho PMID:13893329

Further genes annotated to more specific terms (49):
- Pax6 (paired box 6)
- Prickle1 (prickle planar cell polarity protein 1)
- Arid5b (AT-rich interaction domain 5B)
- Rspo2 (R-spondin 2)
- Vax1 (ventral anterior homeobox 1)
- Nedd4 (neural precursor cell expressed, developmentally down-regulated 4)
- Cdon (cell adhesion associated, oncogene regulated)
- Dlx5 (distal-less homeobox 5)
- Tgfb2 (transforming growth factor, beta 2)
- Memo1 (mediator of cell motility 1)
- Foxf2 (forkhead box F2)
- Dlx2 (distal-less homeobox 2)
- Tcof1 (treacle ribosome biogenesis factor 1)
- Gsc (goosecoid homeobox)
- Irf6 (interferon regulatory factor 6)
- Pax9 (paired box 9)
- Ednrb (endothelin receptor type B)
- Bmp7 (bone morphogenetic protein 7)
- Tiparp (TCDD-inducible poly(ADP-ribose) polymerase)
- Csgalnact1 (chondroitin sulfate N-acetylgalactosaminyltransferase 1)
- E330023G01Rik (RIKEN cDNA E330023G01 gene)
- Far (first arch)
- Tmem107 (transmembrane protein 107)
- Foxc2 (forkhead box C2)
- Csrnp1 (cysteine-serine-rich nuclear protein 1)
- Wdr19 (WD repeat domain 19)
- Fgfr2 (fibroblast growth factor receptor 2)
- Gli3 (GLI-Kruppel family member GLI3)
- Gli2 (GLI-Kruppel family member GLI2)
- Sgpl1 (sphingosine phosphate lyase 1)
- Spry2 (sprouty RTK signaling antagonist 2)
- Kcnj13 (potassium inwardly-rectifying channel, subfamily J, member 13)
- Bnc2 (basonuclin zinc finger protein 2)
- Zeb1 (zinc finger E-box binding homeobox 1)
- Esrp1 (epithelial splicing regulatory protein 1)
- Cyp51 (cytochrome P450, family 51)
- Eya1 (EYA transcriptional coactivator and phosphatase 1)
- Glg1 (golgi apparatus protein 1)
- Zfp950 (zinc finger protein 950)
- Prrx1 (paired related homeobox 1)
- Jag2 (jagged 2)
- Fgfr3 (fibroblast growth factor receptor 3)
- Msx1 (msh homeobox 1)
- Tbx22 (T-box 22)
- Alx1 (ALX homeobox 1)
- Mn1 (Mn1 proto-oncogene, transcriptional regulator)
- Schip1 (schwannomin interacting protein 1)
- Kcnj2 (potassium inwardly-rectifying channel, subfamily J, member 2)
- Ece1 (endothelin converting enzyme 1)
